Organism: Homo sapiens
Source: GeneSigDB
Tissue: Brain
Study organism: Human
Platform: Affymetrix human genome U133 (HG-U133A and HG-133B)
Source paper: PMID 16373696, Table21

Genes (54):
- AK4 (adenylate kinase 4)
- ANTXR2 (ANTXR cell adhesion molecule 2)
- APLP2 (amyloid beta precursor like protein 2)
- ASS1 (argininosuccinate synthase 1)
- B3GNT5 (UDP-GlcNAc:betaGal beta-1,3-N-acetylglucosaminyltransferase 5)
- CD9 (CD9 molecule)
- CDH5 (cadherin 5)
- COL1A2 (collagen type I alpha 2 chain)
- COL4A1 (collagen type IV alpha 1 chain)
- COL4A2 (collagen type IV alpha 2 chain)
- COL6A3 (collagen type VI alpha 3 chain)
- CXXC5 (CXXC finger protein 5)
- CYBRD1 (cytochrome b reductase 1)
- ECSCR (endothelial cell surface expressed chemotaxis and apoptosis regulator)
- EDN1 (endothelin 1)
- EMCN (endomucin)
- ENPP2 (ectonucleotide pyrophosphatase/phosphodiesterase 2)
- EPS8 (EGFR pathway substrate 8, signaling adaptor)
- FHL1 (four and a half LIM domains 1)
- FLNB (filamin B)
- FST (follistatin)
- GREM1 (gremlin 1, DAN family BMP antagonist)
- HHIP (hedgehog interacting protein)
- ICAM2 (intercellular adhesion molecule 2)
- IGFBP2 (insulin like growth factor binding protein 2)
- IGFBP3 (insulin like growth factor binding protein 3)
- KCTD20 (potassium channel tetramerization domain containing 20)
- LAPTM4B (lysosomal protein transmembrane 4 beta)
- LXN (latexin)
- MALL (mal, T cell differentiation protein like)
- MCAM (melanoma cell adhesion molecule)
- MYL9 (myosin light chain 9)
- MYOCD (myocardin)
- PAPPA (pappalysin 1)
- PCDH10 (protocadherin 10)
- PDE1A (phosphodiesterase 1A)
- PECAM1 (platelet and endothelial cell adhesion molecule 1)
- PGM2L1 (phosphoglucomutase 2 like 1)
- PPP1R14A (protein phosphatase 1 regulatory inhibitor subunit 14A)
- PRPS1 (phosphoribosyl pyrophosphate synthetase 1)
- PRXL2A (peroxiredoxin like 2A)
- RAC2 (Rac family small GTPase 2)
- RHOJ (ras homolog family member J)
- RNASE1 (ribonuclease A family member 1, pancreatic)
- STAB1 (stabilin 1)
- STAT1 (signal transducer and activator of transcription 1)
- STC1 (stanniocalcin 1)
- STC2 (stanniocalcin 2)
- SUCNR1 (succinate receptor 1)
- SULF1 (sulfatase 1)
- TGFBI (transforming growth factor beta induced)
- TIE1 (tyrosine kinase with immunoglobulin like and EGF like domains 1)
- TM6SF1 (transmembrane 6 superfamily member 1)
- TMEM97 (transmembrane protein 97)

Signature: Brain_Chute06_63genes
Table 2. Genes most overrepresented and underrepresented within human brain endothelial cells
